Organism: Caenorhabditis elegans
Source: WormEnrichr library Coexpression Predicted GO Molecular Function 2018
Set type: genes predicted for the term from their co-expression with genes already linked to it

Genes (156):
plpp-1.1, peb-1, tbc-14, klc-2, ttyh-1, lev-8, F41E7.2, C14H10.3, inx-5, lipl-6, eol-1, F47G4.4, best-3, eef-1A.2, ubc-1, W02B12.1, str-124, sma-6, nsy-4, elp-1, kcc-1, C05C8.7, glc-1, valv-1, lgmn-1,
rga-2, clhm-1, nstp-3, best-20, yap-1, clp-4, sym-2, daf-19, twk-11, cpt-4, nhr-3, atf-2, F11E6.8, tbb-6, ric-19, tsp-14, cyp-33B1, tmc-2, rhgf-2, unc-115, bre-3, nhx-4, mdl-1, ipla-2, atf-8,
unc-14, scrm-1, cest-16, acn-1, bbs-1, twf-2, tag-196, lgc-5, srp-8, dach-1, fbxl-1, endu-1, inx-12, cyp-33C8, F54D1.6, nab-1, cyp-34A5, Y73E7A.8, inx-15, pvf-1, F59F5.3, B0198.3, T12E12.6, snf-1, byn-1,
inx-13, nhx-5, F26E4.3, abcx-1, pept-3, Y53F4B.20, crp-1, exc-7, tat-2, acl-12, unc-53, F47E1.2, cky-1, siah-1, inx-20, daf-16, gly-13, cest-26, rrf-2, ugt-59, par-1, F49E12.10, twk-31, F13D11.4, K02G10.5,
rrc-1, xbp-1, nhl-1, unc-116, rme-1, atgp-1, hzl-1, nhr-43, cyld-1, nex-3, unc-94, vhp-1, tbc-12, hgap-2, strm-1, lgc-28, cpd-1, srp-1, bar-1, hlh-4, ceh-22, C38H2.2, sma-5, mig-17, gid-2,
nhx-9, str-173, zipt-16, ftn-1, osm-11, tub-2, F49E10.2, cyp-33C7, abch-1, catp-1, sulp-8, mboa-1, dcar-1, aqp-2, dma-1, lgc-20, phy-4, egl-44, pitr-3, dyf-18, swt-1, rin-1, vglu-2, soc-2, F19C7.2,
cpt-3, ctsa-1.1, egl-15, lgc-27, kin-29, hex-1

Gene set: sodium:phosphate symporter activity (GO:0005436)
